microRNA set: ZBTB42
Species: Homo sapiens
Database: miEAA, miRTarBase mature

microRNAs (6):
- hsa-miR-5689
- hsa-miR-8485
- hsa-miR-329-3p
- hsa-miR-3941
- hsa-miR-362-3p
- hsa-miR-603
